Set: muscle organ development
Species: Homo sapiens
Database: Harmonizome dataset GO Biological Process Annotations 2025
Description: The process whose specific outcome is the progression of the muscle over time, from its formation to the mature structure. The muscle is an organ consisting of a tissue made up of various elongated cells that are specialized to contract and thus to produce movement and mechanical work. (Gene Ontology, GO_0007517)
Link: http://amigo.geneontology.org/amigo/term/GO:0007517
Set type: biological process
Association: gene-biological process associations from curated gene annotations
Measurement: association by literature curation

Genes (59):
CAV3, MSTN, LAMA2, EGR3, DSCAM, MEF2D, SGCD, MAPK12, FXR1, CTF1, VAMP5, CXCL10, SGCE, TCF12, TCF21, MEF2C, MKX, ZBTB42, LMNA, CHODL, ITGA7, ITGA11, MYOD1, EMD, KY,
POU6F1, IGF1, DMD, CAPN3, LOC107985101, SGCA, COPRS, MYF5, TEAD4, MYH6, ANKRD2, CACNA1H, DES, MEF2A, SOX6, CFH, UNC13D, EVC, FKTN, TRIM72, HBEGF, SPEG, SMTN, LARGE1, SGCG,
ITGB1BP2, UTRN, NEB, TAGLN, TBX1, POPDC1, COL6A3, MEF2B, MYH3
